Organism: Xenopus laevis
Source: Gene Ontology annotations
Aspect: biological process
Further genes annotated only to more specific terms: 352
Evidence codes: IDA direct assay; IEA electronic annotation

Genes annotated directly (1):
- smurf1.L (SMAD specific E3 ubiquitin protein ligase 1 L homeolog): acts upstream of or within, IDA PMID:10458166; IEA

Genes annotated directly: acts upstream of or within, IEA (50):
cchcr1.L, cd63.L, cd63.S, cd9.S, dll4.L, en1.L, en2.S, etv6.L, etv6.S, fgfr1.L, fgfr4.L, hopx.L, hopx.S, hspg2.L, ifrd1.L, ifrd1.S, insm1.L, insm1.S, insm2.L, jag2.L, jag2.S, kit.L, kit.S, lef1.L, lef1.S,
mef2c.L, mef2c.S, notch1.L, notch1.S, notch2.L, notch2.S, notch3.L, otud5.L, otud5.S, ppdpf.L, ppdpf.S, ptk2.L, ptk2.S, racgap1.L, racgap1.S, sall3.L, smurf1.S, smurf2.S, tdrd5.L, tdrd7.L, wnt7a.S, wnt7b.L, wnt7b.S, wnt7c.L, zfpm2.L

GO term: cell differentiation
The cellular developmental process in which a relatively unspecialized cell, e.g. embryonic or regenerative cell, acquires specialized structural and/or functional features that characterize a specific cell. Differentiation includes the processes involved in commitment of a cell to a specific fate and its subsequent development to the mature state.
Identifier: GO:0030154
Parent terms: is a cellular developmental process
Child terms with annotated genes: vasculogenesis (5); osteoblast differentiation (9); chondrocyte differentiation (9); hematopoietic progenitor cell differentiation (7); leukocyte differentiation (12); oocyte differentiation (13); glial cell differentiation (5); cell differentiation in spinal cord (12); cell differentiation in hindbrain (3); hypothalamus cell differentiation (1); neurogenesis (143); myeloid cell differentiation (14); neuron differentiation (109); epithelial cell differentiation (33); cardiocyte differentiation (8); skeletal muscle cell differentiation (1); endodermal cell differentiation (2); muscle cell differentiation (15); cell fate commitment (54); fat cell differentiation (4); myoblast differentiation (5); mesodermal cell differentiation (2); cell development (198); spermatid differentiation (14); mesenchymal cell differentiation (70); stem cell differentiation (56); pigment cell differentiation (1); notochord cell differentiation (1); transdifferentiation (1); cell differentiation involved in kidney development (4)
